Oxidative stress response
Homo sapiens, Harmonizome dataset PANTHER Pathways

Link: http://www.pantherdb.org/pathway/pathDetail.do?clsAccession=P00046
Set type: pathway
Association: protein-pathway associations from curated pathways
Measurement: association by literature curation

Genes (22):
MEF2C, MAPK14, MAP2K3, MAPK8, STAT1, MAP2K6, ELK1, DDIT3, MAP2K4, MKNK1, JUN, MKNK2, MAPK11, MAX, MAPK12, MAPK13, PLA2G4A, MAPK9, BCL2, DUSP10, TXN, MYC
